Organism: Homo sapiens
Source: KEA3, STRING.bind library
Content: physical partners from STRING

Interacting proteins (47):
- ACTN2 (actinin alpha 2)
- ACTN4 (actinin alpha 4)
- AKAP9 (A-kinase anchoring protein 9)
- APBA1 (amyloid beta precursor protein binding family A member 1)
- APBA2 (amyloid beta precursor protein binding family A member 2)
- APBA3 (amyloid beta precursor protein binding family A member 3)
- CALM1 (calmodulin 1)
- CALM2 (calmodulin 2)
- CALM3 (calmodulin 3)
- CALML3 (calmodulin like 3)
- CALML4 (calmodulin like 4)
- CALML5 (calmodulin like 5)
- CALML6 (calmodulin like 6)
- CAMK2A (calcium/calmodulin dependent protein kinase II alpha)
- CAMK2B (calcium/calmodulin dependent protein kinase II beta)
- CAMK2D (calcium/calmodulin dependent protein kinase II delta)
- CAMK4 (calcium/calmodulin dependent protein kinase IV)
- CARD10 (caspase recruitment domain family member 10)
- CARD11 (caspase recruitment domain family member 11)
- CARD14 (caspase recruitment domain family member 14)
- DLG1 (discs large MAGUK scaffold protein 1)
- DLG2 (discs large MAGUK scaffold protein 2)
- DLG3 (discs large MAGUK scaffold protein 3)
- DLG4 (discs large MAGUK scaffold protein 4)
- DLG5 (discs large MAGUK scaffold protein 5)
- GRIN1 (glutamate ionotropic receptor NMDA type subunit 1)
- GRIN2A (glutamate ionotropic receptor NMDA type subunit 2A)
- GRIN2B (glutamate ionotropic receptor NMDA type subunit 2B)
- GRIN2C (glutamate ionotropic receptor NMDA type subunit 2C)
- GRIN2D (glutamate ionotropic receptor NMDA type subunit 2D)
- LIN7A (lin-7 cell polarity scaffold A)
- LIN7B (lin-7 cell polarity scaffold B)
- LIN7C (lin-7 cell polarity scaffold C)
- LRRK2 (leucine rich repeat kinase 2)
- NEFL (neurofilament light chain)
- NLGN1 (neuroligin 1)
- NLGN2 (neuroligin 2)
- NLGN3 (neuroligin 3)
- NLGN4X (neuroligin 4 X-linked)
- PATJ (PATJ crumbs cell polarity complex component)
- PDZD2 (PDZ domain containing 2)
- PLCB1 (phospholipase C beta 1)
- PLCB2 (phospholipase C beta 2)
- PLCB3 (phospholipase C beta 3)
- PLCB4 (phospholipase C beta 4)
- RASGRF1 (Ras protein specific guanine nucleotide releasing factor 1)
- RASGRF2 (Ras protein specific guanine nucleotide releasing factor 2)

Kinase: CAMK2G (calcium/calmodulin dependent protein kinase II gamma)
